# mmu-miR-695

Organism: Mus musculus
Source: DIANA-TarBase v9

Targets supported by HITS-CLIP (10):
Arf2, Bend4, Bmpr1a, Brms1l, Cdk1, Ltn1, Nfe2l1, Ppig, Unc119b, Zbtb7b
